Organism: Homo sapiens
Source: Harmonizome dataset HMDB Metabolites of Enzymes
Set type: metabolite
Association: protein-metabolite associations by manual literature curation
Measurement: association by literature curation

Genes (108):
- AGK (acylglycerol kinase)
- AKAP13 (A-kinase anchoring protein 13)
- ARAF (A-Raf proto-oncogene, serine/threonine kinase)
- ARHGAP29 (Rho GTPase activating protein 29)
- ARHGAP45 (Rho GTPase activating protein 45)
- ARHGEF2 (Rho/Rac guanine nucleotide exchange factor 2)
- ARHGEF28 (Rho guanine nucleotide exchange factor 28)
- AWAT1 (acyl-CoA wax alcohol acyltransferase 1)
- AWAT2 (acyl-CoA wax alcohol acyltransferase 2)
- BRAF (B-Raf proto-oncogene, serine/threonine kinase)
- CDC42BPA (CDC42 binding protein kinase alpha)
- CDC42BPB (CDC42 binding protein kinase beta)
- CDC42BPG (CDC42 binding protein kinase gamma)
- CDIPT (CDP-diacylglycerol--inositol 3-phosphatidyltransferase)
- CDS1 (CDP-diacylglycerol synthase 1)
- CDS2 (CDP-diacylglycerol synthase 2)
- CEL (carboxyl ester lipase)
- CHPT1 (choline phosphotransferase 1)
- CIT (citron rho-interacting serine/threonine kinase)
- DAGLA (diacylglycerol lipase alpha)
- DAGLB (diacylglycerol lipase beta)
- DEF8 (differentially expressed in FDCP 8 homolog)
- DGAT1 (diacylglycerol O-acyltransferase 1)
- DGAT2 (diacylglycerol O-acyltransferase 2)
- DGAT2L6 (diacylglycerol O-acyltransferase 2 like 6)
- DGKA (diacylglycerol kinase alpha)
- DGKB (diacylglycerol kinase beta)
- DGKD (diacylglycerol kinase delta)
- DGKE (diacylglycerol kinase epsilon)
- DGKG (diacylglycerol kinase gamma)
- DGKH (diacylglycerol kinase eta)
- DGKI (diacylglycerol kinase iota)
- DGKK (diacylglycerol kinase kappa)
- DGKQ (diacylglycerol kinase theta)
- GAL3ST1 (galactose-3-O-sulfotransferase 1)
- GMIP (GEM interacting protein)
- KSR1 (kinase suppressor of ras 1)
- KSR2 (kinase suppressor of ras 2)
- LIPC (lipase C, hepatic type)
- LIPE (lipase E, hormone sensitive type)
- LIPF (lipase F, gastric type)
- LIPG (lipase G, endothelial type)
- LPL (lipoprotein lipase)
- MOGAT1 (monoacylglycerol O-acyltransferase 1)
- MOGAT2 (monoacylglycerol O-acyltransferase 2)
- MOGAT3 (monoacylglycerol O-acyltransferase 3)
- MYO9B (myosin IXB)
- PCYT1A (phosphate cytidylyltransferase 1A, choline)
- PGS1 (phosphatidylglycerophosphate synthase 1)
- PITPNM1 (phosphatidylinositol transfer protein membrane associated 1)
- PLCB1 (phospholipase C beta 1)
- PLCB2 (phospholipase C beta 2)
- PLCB3 (phospholipase C beta 3)
- PLCB4 (phospholipase C beta 4)
- PLCD1 (phospholipase C delta 1)
- PLCD3 (phospholipase C delta 3)
- PLCD4 (phospholipase C delta 4)
- PLCE1 (phospholipase C epsilon 1)
- PLCG1 (phospholipase C gamma 1)
- PLCG2 (phospholipase C gamma 2)
- PLCH1 (phospholipase C eta 1)
- PLCH2 (phospholipase C eta 2)
- PLCZ1 (phospholipase C zeta 1)
- PLEKHM1 (pleckstrin homology and RUN domain containing M1)
- PLEKHM3 (pleckstrin homology domain containing M3)
- PLPP1 (phospholipid phosphatase 1)
- PLPP2 (phospholipid phosphatase 2)
- PLPP3 (phospholipid phosphatase 3)
- PNLIP (pancreatic lipase)
- PNLIPRP1 (pancreatic lipase related protein 1)
- PNLIPRP2 (pancreatic lipase related protein 2 (gene/pseudogene))
- PNLIPRP3 (pancreatic lipase related protein 3)
- PNPLA2 (patatin like domain 2, triacylglycerol lipase)
- PNPLA3 (patatin like domain 3, 1-acylglycerol-3-phosphate O-acyltransferase)
- PNPLA4 (patatin like domain 4, phospholipase and triacylglycerol lipase)
- PRKCA (protein kinase C alpha)
- PRKCB (protein kinase C beta)
- PRKCD (protein kinase C delta)
- PRKCE (protein kinase C epsilon)
- PRKCG (protein kinase C gamma)
- PRKCH (protein kinase C eta)
- PRKCI (protein kinase C iota)
- PRKCQ (protein kinase C theta)
- PRKCZ (protein kinase C zeta)
- PRKD1 (protein kinase D1)
- PRKD2 (protein kinase D2)
- PRKD3 (protein kinase D3)
- RAF1 (Raf-1 proto-oncogene, serine/threonine kinase)
- RAPGEF2 (Rap guanine nucleotide exchange factor 2)
- RASGRP1 (RAS guanyl releasing protein 1)
- RASGRP2 (RAS guanyl releasing protein 2)
- RASGRP4 (RAS guanyl releasing protein 4)
- RASSF1 (Ras association domain family member 1)
- ROCK1 (Rho associated coiled-coil containing protein kinase 1)
- ROCK2 (Rho associated coiled-coil containing protein kinase 2)
- SGMS1 (sphingomyelin synthase 1)
- SGMS2 (sphingomyelin synthase 2)
- SLC27A1 (solute carrier family 27 member 1)
- STAC3 (SH3 and cysteine rich domain 3)
- TNS2 (tensin 2)
- TRPC3 (transient receptor potential cation channel subfamily C member 3)
- TRPC6 (transient receptor potential cation channel subfamily C member 6)
- TRPC7 (transient receptor potential cation channel subfamily C member 7)
- UNC13A (unc-13 homolog A)
- UNC13B (unc-13 homolog B)
- UNC13C (unc-13 homolog C)
- VAV2 (vav guanine nucleotide exchange factor 2)
- VAV3 (vav guanine nucleotide exchange factor 3)

Gene set: DG(16:1n7/0:0/22:4n6)
Link: http://www.hmdb.ca/metabolites/HMDB56169
